Organism: Mus musculus
Source: Gene Ontology annotations
Aspect: biological process
Evidence codes: EXP inferred from experiment; IBA biological aspect of ancestor; IDA direct assay; IEA electronic annotation; IEP expression pattern; IMP mutant phenotype; ISO sequence orthology

Genes annotated directly (40):
- Afdn (afadin, adherens junction formation factor): involved in, IDA (occurs in hippocampal formation) PMID:29969655; IMP (occurs in hippocampal formation) PMID:29969655
- Arhgap32 (Rho GTPase activating protein 32): involved in, IBA
- Arhgap33 (Rho GTPase activating protein 33): involved in, IDA (occurs in glutamatergic synapse; occurs in hippocampal formation) PMID:24003235; IMP (occurs in glutamatergic synapse; occurs in hippocampal formation) PMID:24003235; IBA
- Arhgef15 (Rho guanine nucleotide exchange factor 15): involved in, IDA (occurs in glutamatergic synapse; occurs in hippocampal formation) PMID:28185854; IMP (occurs in glutamatergic synapse; occurs in hippocampal formation) PMID:28185854
- Asic1 (acid-sensing ion channel 1): involved in, IDA (occurs in glutamatergic synapse; occurs in hippocampal formation) PMID:17060608; IMP (occurs in glutamatergic synapse; occurs in hippocampal formation) PMID:17060608; IEA
- Asic2 (acid-sensing ion channel 2): involved in, IDA PMID:19571134; IEP PMID:19571134; IMP PMID:19571134; IEA
- Carmil3 (capping protein regulator and myosin 1 linker 3): involved in, IDA (occurs in glutamatergic synapse; occurs in hippocampal formation) PMID:30674877; IMP (occurs in glutamatergic synapse; occurs in hippocampal formation) PMID:30674877
- Cc2d1a (coiled-coil and C2 domain containing 1A): involved in, IDA (occurs in glutamatergic synapse; occurs in cerebral cortex) PMID:26826102; IMP (occurs in glutamatergic synapse; occurs in cerebral cortex) PMID:26826102
- Cpeb3 (cytoplasmic polyadenylation element binding protein 3): involved in, IDA (occurs in glutamatergic synapse; occurs in hippocampal formation) PMID:22153079; IMP (occurs in glutamatergic synapse; occurs in hippocampal formation) PMID:22153079; IBA
- Crmp1 (collapsin response mediator protein 1): involved in, IDA (occurs in cerebral cortex) PMID:18003833; IEP (occurs in cerebral cortex) PMID:18003833
- Cyfip2 (cytoplasmic FMR1 interacting protein 2): involved in, IEA; ISO
- Dclk1 (doublecortin-like kinase 1): involved in, IDA (occurs in glutamatergic synapse; occurs in hippocampal formation) PMID:23385585; IMP (occurs in glutamatergic synapse; occurs in hippocampal formation) PMID:23385585
- Dcx (doublecortin): involved in, IDA (occurs in glutamatergic synapse; occurs in cerebral cortex) PMID:29788228; IMP (occurs in glutamatergic synapse; occurs in cerebral cortex) PMID:29788228
- Dock10 (dedicator of cytokinesis 10): involved in, IDA (occurs in glutamatergic synapse; occurs in hippocampal formation) PMID:25851601; IMP (occurs in glutamatergic synapse; occurs in hippocampal formation) PMID:25851601
- Fam107a (family with sequence similarity 107, member A): involved in, IDA (occurs in glutamatergic synapse; occurs in hippocampal formation) PMID:21969592; IMP (occurs in glutamatergic synapse; occurs in hippocampal formation) PMID:21969592
- Gna13 (guanine nucleotide binding protein, alpha 13): involved in, EXP (occurs in cerebellum) PMID:34665640; IDA (occurs in cerebellum) PMID:34665640; IEP (occurs in cerebellum) PMID:34665640; IMP (occurs in cerebellum) PMID:34665640
- Htr4 (5 hydroxytryptamine (serotonin) receptor 4): involved in, EXP (occurs in glutamatergic synapse; occurs in hippocampal formation) PMID:32060357; IDA (occurs in glutamatergic synapse; occurs in hippocampal formation) PMID:32060357; IMP (occurs in glutamatergic synapse; occurs in hippocampal formation) PMID:32060357
- Lrp4 (low density lipoprotein receptor-related protein 4): involved in, IDA (occurs in hippocampal formation) PMID:25407677; IMP (occurs in hippocampal formation) PMID:25407677
- Lzts1 (leucine zipper, putative tumor suppressor 1): involved in, IDA (occurs in glutamatergic synapse; occurs in neocortex) PMID:26490870; IMP (occurs in glutamatergic synapse; occurs in neocortex) PMID:26490870
- Map1b (microtubule-associated protein 1B): involved in, IDA (occurs in glutamatergic synapse; occurs in hippocampal formation) PMID:21984824; IMP (occurs in glutamatergic synapse; occurs in hippocampal formation) PMID:21984824
- Mark1 (MAP/microtubule affinity regulating kinase 1): involved in, IDA (occurs in glutamatergic synapse; occurs in cerebral cortex) PMID:27829159; IEP (occurs in glutamatergic synapse; occurs in cerebral cortex) PMID:27829159; IMP (occurs in glutamatergic synapse; occurs in cerebral cortex) PMID:27829159
- Nae1 (NEDD8 activating enzyme E1 subunit 1): involved in, IDA (occurs in glutamatergic synapse; occurs in hippocampal formation) PMID:25581363; IMP (occurs in glutamatergic synapse; occurs in hippocampal formation) PMID:25581363
- Nectin3 (nectin cell adhesion molecule 3): involved in, IDA (occurs in hippocampal formation) PMID:28872640; IMP (occurs in hippocampal formation) PMID:28872640
- Nedd8 (neural precursor cell expressed, developmentally down-regulated gene 8): involved in, EXP (occurs in glutamatergic synapse; occurs in hippocampal formation) PMID:25581363; IDA (occurs in glutamatergic synapse; occurs in hippocampal formation) PMID:25581363; IMP (occurs in glutamatergic synapse; occurs in hippocampal formation) PMID:25581363
- Neurl1a (neuralized E3 ubiquitin protein ligase 1A): involved in, IDA (occurs in glutamatergic synapse; occurs in hippocampal formation) PMID:22153079; IEP (occurs in glutamatergic synapse; occurs in hippocampal formation) PMID:22153079
- Nrxn2 (neurexin II): involved in, IDA (occurs in hippocampal formation) PMID:36608123; IMP (occurs in hippocampal formation) PMID:36608123
- Ppp1r9b (protein phosphatase 1, regulatory subunit 9B): involved in, IDA (occurs in striatum) PMID:10922077; IMP (occurs in striatum) PMID:10922077
- Rac1 (Rac family small GTPase 1): involved in, IDA (occurs in glutamatergic synapse; occurs in hippocampal formation) PMID:31369617; IMP (occurs in glutamatergic synapse; occurs in hippocampal formation) PMID:31369617
- Rac3 (Rac family small GTPase 3): involved in, IDA (occurs in glutamatergic synapse; occurs in hippocampal formation) PMID:31369617; IMP (occurs in glutamatergic synapse; occurs in hippocampal formation) PMID:31369617
- Rhog (ras homolog family member G): involved in, IEA; ISO
- Rtn4 (reticulon 4): involved in, EXP (occurs in glutamatergic synapse; occurs in hippocampal formation) PMID:26748478; IDA (occurs in glutamatergic synapse; occurs in hippocampal formation) PMID:26748478
- Rtn4r (reticulon 4 receptor): involved in, EXP (occurs in glutamatergic synapse; occurs in hippocampal formation) PMID:26748478; IDA (occurs in glutamatergic synapse; occurs in hippocampal formation) PMID:26748478
- S1pr2 (sphingosine-1-phosphate receptor 2): involved in, EXP (occurs in glutamatergic synapse; occurs in hippocampal formation) PMID:26748478; IDA (occurs in glutamatergic synapse; occurs in hippocampal formation) PMID:26748478
- Sema4c (sema domain, immunoglobulin domain (Ig), transmembrane domain (TM) and short cytoplasmic domain, (semaphorin) 4C): involved in, IDA (occurs in glutamatergic synapse; occurs in hippocampal formation) PMID:31444474; IMP (occurs in glutamatergic synapse; occurs in hippocampal formation) PMID:31444474
- Srgap3 (SLIT-ROBO Rho GTPase activating protein 3): involved in, IDA (occurs in glutamatergic synapse; occurs in hippocampal formation) PMID:21325512; IMP (occurs in glutamatergic synapse; occurs in hippocampal formation) PMID:21325512
- Ube2m (ubiquitin-conjugating enzyme E2M): involved in, EXP (occurs in glutamatergic synapse; occurs in hippocampal formation) PMID:25581363; IDA (occurs in glutamatergic synapse; occurs in hippocampal formation) PMID:25581363; IMP (occurs in glutamatergic synapse; occurs in hippocampal formation) PMID:25581363
- Ube3b (ubiquitin protein ligase E3B): involved in, IDA (occurs in glutamatergic synapse; occurs in cerebral cortex) PMID:32249816; IDA (occurs in glutamatergic synapse; occurs in hippocampal formation) PMID:32249816; IEP (occurs in glutamatergic synapse; occurs in cerebral cortex) PMID:32249816; IEP (occurs in glutamatergic synapse; occurs in hippocampal formation) PMID:32249816; 2 more
- Usp9x (ubiquitin specific peptidase 9, X chromosome): involved in, IDA (occurs in cerebral cortex) PMID:31813652; IEP (occurs in cerebral cortex) PMID:31813652; IMP (occurs in cerebral cortex) PMID:31813652
- Vps35 (VPS35 retromer complex component): involved in, IDA (occurs in glutamatergic synapse; occurs in hippocampal formation) PMID:26521016; IDA (occurs in cerebral cortex) PMID:26521016; IMP (occurs in glutamatergic synapse; occurs in hippocampal formation) PMID:26521016; IMP (occurs in cerebral cortex) PMID:26521016
- Zdhhc8 (zinc finger, DHHC domain containing 8): involved in, IDA (occurs in glutamatergic synapse; occurs in hippocampal formation) PMID:18836441; IMP (occurs in glutamatergic synapse; occurs in hippocampal formation) PMID:18836441

Genes annotated directly: involved in, ISO (13):
- Arhgap12 (Rho GTPase activating protein 12)
- Dock1 (dedicator of cytokinesis 1)
- Dock4 (dedicator of cytokinesis 4)
- Dpysl2 (dihydropyrimidinase-like 2)
- Flrt2 (fibronectin leucine rich transmembrane protein 2)
- Lzts3 (leucine zipper, putative tumor suppressor family member 3)
- Numb (NUMB endocytic adaptor protein)
- Palm (paralemmin)
- Pcdh7 (protocadherin 7)
- Pdlim5 (PDZ and LIM domain 5)
- Psd (pleckstrin and Sec7 domain containing)
- Pum2 (pumilio RNA-binding family member 2)
- Samd4 (sterile alpha motif domain containing 4)

Genes annotated directly: involved in, ISO; IEA (10):
- Elmo1 (engulfment and cell motility 1)
- Iqgap1 (IQ motif containing GTPase activating protein 1)
- Nckipsd (NCK interacting protein with SH3 domain)
- Numbl (numb-like)
- Ptpn1 (protein tyrosine phosphatase, non-receptor type 1)
- Senp1 (SUMO1/sentrin specific peptidase 1)
- Sigmar1 (sigma non-opioid intracellular receptor 1)
- Slc12a5 (solute carrier family 12, member 5)
- Syndig1 (synapse differentiation inducing 1)
- Trim47 (tripartite motif-containing 47)

GO term: regulation of postsynapse assembly
Any process that modulates the frequency, rate or extent of postsynapse assembly, the aggregation, arrangement and bonding together of a set of components to form a postsynapse.
Identifier: GO:0150052
Parent terms: is a regulation of synapse assembly; is a regulation of postsynapse organization
Regulates: regulates postsynapse assembly
